MAGEA10 (Homo sapiens): relations recorded in curated interaction databases

MAGEA10 interacts with ACTB (IntAct/BioGRID) [PMID 26186194, 28514442, 33961781]; ACTBL2 (IntAct/BioGRID) [PMID 28514442]; CCDC106 (IntAct/BioGRID) [PMID 26186194, 28514442, 33961781]; CCDC12 (BioGRID) [PMID 26186194]; CCDC8 (BioGRID) [PMID 31343991]; CCHCR1 (IntAct/BioGRID) [PMID 26186194, 28514442, 33961781]; CDC6 (IntAct/BioGRID) [PMID 28514442]; CRTC3 (IntAct/BioGRID) [PMID 26186194, 28514442, 33961781]; CUL9 (BioGRID) [PMID 31343991]; CUX1 (IntAct/BioGRID) [PMID 26186194, 28514442, 33961781]; DDX42 (IntAct/BioGRID) [PMID 26186194, 28514442]; ERI1 (IntAct/BioGRID) [PMID 26186194, 28514442, 33961781]; FAM216A (IntAct/BioGRID) [PMID 26186194, 26496610, 28514442, 33961781]; FBXW8 (BioGRID) [PMID 31343991]; FOXJ2 (IntAct/BioGRID) [PMID 26186194, 26496610, 28514442, 33961781]; GTF2IRD1 (IntAct/BioGRID) [PMID 26186194, 28514442]; KAT14 (IntAct/BioGRID) [PMID 26186194, 28514442, 33961781]; KAT2A (IntAct/BioGRID) [PMID 26186194, 26496610, 28514442, 33961781]; KAT2B (IntAct/BioGRID) [PMID 26186194, 28514442, 33961781]; MAGEA4 (IntAct/BioGRID) [PMID 26186194, 28514442, 33961781]; MAGEA9 (IntAct/BioGRID) [PMID 26186194, 28514442, 33961781]; MAGEA9B (IntAct/BioGRID) [PMID 26186194, 28514442, 33961781]; MAGEB10 (IntAct/BioGRID) [PMID 28514442, 33961781]; MTCL1 (IntAct/BioGRID) [PMID 26496610]; MTUS1 (IntAct/BioGRID) [PMID 26496610].
MAGEA10 interacts with NCOA2 (IntAct/BioGRID) [PMID 26186194, 26496610, 28514442, 33961781]; NEK4 (IntAct/BioGRID) [PMID 25798074]; NRIP1 (IntAct/BioGRID) [PMID 26186194, 28514442, 33961781]; OBSL1 (BioGRID) [PMID 31343991]; PES1 (IntAct/BioGRID) [PMID 26186194, 28514442, 33961781]; PHF8 (IntAct/BioGRID) [PMID 26186194, 28514442, 33961781]; PKN1 (IntAct/BioGRID) [PMID 26186194, 28514442, 33961781]; PON2 (IntAct/BioGRID) [PMID 26496610]; POTEF (IntAct/BioGRID) [PMID 26186194, 28514442, 33961781]; POU2F1 (IntAct/BioGRID) [PMID 26186194, 28514442, 33961781]; QSER1 (IntAct/BioGRID) [PMID 26186194, 26496610, 28514442, 33961781]; RBM39 (BioGRID) [PMID 28302793]; RPS4X (IntAct/BioGRID) [PMID 26186194, 28514442, 33961781]; SATB2 (IntAct/BioGRID) [PMID 26186194, 28514442, 33961781]; SCO2 (IntAct/BioGRID) [PMID 26496610]; SLAIN2 (IntAct/BioGRID) [PMID 26496610]; SLF1 (IntAct/BioGRID) [PMID 26186194, 28514442, 33961781]; TADA3 (IntAct/BioGRID) [PMID 26186194, 28514442, 33961781]; TPM2 (IntAct/BioGRID) [PMID 26186194, 28514442]; TRIM24 (BioGRID) [PMID 26186194]; VPS37C (BioGRID) [PMID 33961781]; VPS72 (BioGRID) [PMID 26186194, 33961781]; XPO1 (IntAct/BioGRID) [PMID 26496610]; YEATS2 (IntAct/BioGRID) [PMID 26186194, 28514442, 33961781]; ZZZ3 (IntAct/BioGRID) [PMID 28514442, 33961781].